# ECC10 STOMACH

Organism: Homo sapiens
Source: Enrichr library Cancer Cell Line Encyclopedia
Set type: genes highly expressed in a cancer cell line relative to other lines
Resource: https://portals.broadinstitute.org/ccle/home

Genes (286):
SEPTIN4, ABCB4, ABCC8, ABHD1, ACSL6, ADAMTSL2, AGPAT5, AGT, AMT, ANGPT1, APCDD1, ASCL2, ATOH8, ATP2B2, B3GAT1, BMF, BMX, BRSK2, BSN, BTBD17, BTNL9, C1QTNF3, C1QTNF4, CABP7, CABS1,
CACNA2D2, CADPS, CAMKV, CCDC177, CCM2L, CDC14A, CDK5R1, CDKN1C, CELF5, CGA, CGNL1, CHGB, CHN2, CHRNA1, CHST13, CILP2, CKM, CLVS1, COL22A1, COL2A1, CPAMD8, CPNE9, CRHR1, CRNKL1, CRTAM,
CSRNP3, CST1, CTLA4, CTNNA2, DACH1, DACT1, DAND5, DCHS1, DEFA5, DEFA6, DEFB1, DLGAP2, DLX1, DLX2, DLX3, DLX4, DOCK3, EBF4, ELAPOR1, ELAVL1, ENPP1, ENPP3, ERMN, ESRRG, FAM131B,
FAM167A, FAM86C1P, FBN3, FDCSP, FEV, FGF8, FLJ22184, FLJ38379, FNDC5, FREM2, FXYD6, GABRB1, GABRD, GARNL3, GDAP1L1, GMPR, GNAL, GNG4, GOLGA6L2, GPCPD1, GPR155, GRIK2, GRIP1, GRK4, H4C2,
HAPLN4, HAR1A, HDAC9, HOXA11, HOXA11-AS, HOXA13, HPCA, HPCAL4, HR, HRH3, IL22RA1, INSIG2, INSM1, IQCH, ITPR2, KCNB1, KCNC1, KCNH8, KCNK4, KCNN1, KDM6B, KDM7A, KISS1R, KLF14, KLF3-AS1,
LDB2, LEMD3, LFNG, LINC01512, LINC01549, LINGO1, LOC100128288, LOC100129463, LOC100133039, LOC100134229, LOC100134713, LOC100190938, LOC100288092, LOC100505592, LOC100505725, LOC100506388, LOC100507165, LOC100507283, LOC100507579, LOC100652791, LOC100652860, LOC284950, LOC388780, LOC440356, LOC641365,
LOC643201, LOC692247, LOC92659, LRRC4C, LY6G6D, MAGI1, MAOB, MAST1, MED23, MEGF11, MIR7-3HG, MSX1, MSX2, MT3, MYH7B, MYRIP, NADK2, NAPG, NAT16, NCAN, NDRG2, NEGR1, NEUROD1, NEUROD2, NIPSNAP3B,
NKD1, NOTCH4, NOTUM, NPB, NRXN1, NRXN2, NSG2, NTNG2, NXPH3, OLA1, OSBPL6, OTULINL, PACRG, PARD3B, PARD6G, PCK1, PCSK1, PCYT1B, PDE11A, PDE1A, PDK4, PGAP1, PHF14, PLA2G7, PLCD4,
PLCXD3, PLD5, PNMT, PPP1CB, PRAC2, PROX1, PTP4A3, PURG, RAB11FIP2, RAD1, RAMP2, RAPGEF4, RBFOX1, RCOR2, RFX6, RGS11, RP1-177G6.2, RPA4, RPAIN, RTL5, RUNDC3A, SAMD14, SCGB1D1, SCGB1D2, SCGB2A1,
SCGB2A2, SCN1B, SCN2A, SCN3A, SCN3B, SDK1, SERGEF, SEZ6, SHC2, SHD, SHF, SLC18A1, SLC25A27, SLC2A12, SLC8A2, SMG7, SNX13, SOBP, SPMIP5, SPMIP6, SPTBN4, SRPK3, SRRM3, SSTR2, ST18,
STXBP5L, SUCO, SYNGR4, SYP, TDRD6, TGM6, THRA, TM6SF2, TMEM121, TMEM145, TMEM151B, TMEM74B, TPH1, TPPP3, TRMT9B, TRPM3, TSHZ1, TSPAN18, TSPOAP1, TUBB1, UNC13A, URI1, VGF, VIP, WIF1,
WNT4, XKR6, YPEL4, ZBTB18, ZDHHC22, ZKSCAN7, ZNF396, ZNF407, ZNF704, ZNF713, ZNF763
